# stereocilium

Organism: Homo sapiens
Source: miEAA, miRPathDB GO Cellular component mature

microRNAs (1):
hsa-miR-133a-5p
